Organism: Rattus norvegicus
Source: miEAA, miRWalk Pathways mature

microRNAs (7):
rno-miR-16-5p, rno-miR-1-3p, rno-miR-322-5p, rno-miR-15b-5p, rno-miR-290, rno-miR-15a-5p, rno-miR-24-3p

microRNA set: WP1279 estrogen signalling
